# peritoneal mesothelioma

Organism: Rattus norvegicus
Source: Alliance of Genome Resources disease annotations
Evidence codes: IEA electronic annotation

A peritoneum cancer that develops from cells of the mesothelium and is located in the peritoneum.

Associated genes (1):
- Traf7 (TNF receptor associated factor 7): implicated via orthology, IEA based on TRAF7 (Hsa)

Identifier: DOID:1788
Synonyms: advanced malignant mesothelioma of peritoneum; advanced malignant peritoneal mesothelioma; malignant mesothelioma of peritoneum; malignant peritoneal mesothelioma
Parent terms: is a peritoneum cancer; is a malignant mesothelioma
